Nasopharyngeal carcinoma
Homo sapiens, Enrichr library Rare Diseases AutoRIF ARCHS4 Predictions

Set type: genes associated with a disease
Resource: https://amp.pharm.mssm.edu/geneshot/

Genes (200):
ABCC1, ABCD1, ACIN1, ACTN4, ADORA2A, AKT1S1, AMPD3, ANAPC2, ANKRD52, AP5B1, AP5Z1, APH1A, ARAP1, ARHGEF11, ARHGEF2, ATXN2L, ATXN7L3, B4GALT5, BAG6, BAX, BCL3, BLTP2, CAPNS1, CAPZB, CARM1,
CCAR2, CCDC71, CD274, CEBPB, CHMP4B, CHPF2, CLCF1, CLCN7, CMTR1, CNOT3, CTSZ, DCAF15, DHX37, DHX38, DHX58, DNM2, DOT1L, DUSP5, EHBP1L1, EHD1, EIF3B, EIF4G1, ELF4, ELL, EPOP,
ERF, FBRS, FLII, FLNA, FOSL2, FURIN, GAA, GAK, GANAB, GATAD2A, GCN1, GNAI2, GNB2, GPR84, GRAMD1A, GRINA, GRN, HDGF, HELZ2, HIRA, HNRNPL, HNRNPUL1, ICAM1, IER3, IL1RN,
INCENP, INPPL1, IRAK1, ISY1-RAB43, KDM5C, KHNYN, KHSRP, KLF16, LAMP1, LASP1, LILRB2, LMNB1, LMNB2, LRP10, LRRC59, MAFG, MAN2B1, MAP2K3, MAPKAPK2, MED15, METRNL, MGAT1, MMP19, MOGS, MSC,
MSN, MYH9, MYO9B, NACC1, NECTIN2, NELFB, NFKB1, NFKB2, NFKBIE, NINJ1, NIPAL4, NOP9, NUCB1, OGFR, PACSIN2, PBX2, PES1, PFKFB3, PHRF1, PI4K2B, PIEZO1, PIM3, PKM, PLAUR, PLEKHM2,
PML, PNPLA6, PPIF, PPP1R18, PPP6R1, PRKCSH, PRPF19, PRRC2A, PTBP1, PTPN1, RAB35, RAB5C, RAPGEF1, RAVER1, RELB, REXO1, RIPK1, RNF19B, RPS6KA4, SART1, SBNO2, SCAF1, SDF4, SEC61A1, SENP3,
SEPTIN9, SH3BP1, SLAMF7, SLC15A3, SLC39A7, SLC43A3, SLC4A2, SMARCD2, SMG5, SOCS3, SPHK1, SPSB1, SQOR, SRC, STK40, STRN4, SUPT6H, SZRD1, TAOK2, TATDN2, TFE3, TGFB1, TICAM1, TKT, TLN1,
TMEM259, TMEM63B, TNFAIP2, TNFRSF1B, TNFSF9, TNIP1, TPD52L2, TRAF1, TRAF7, TRAPPC10, TRIM25, TRIM28, TRIP10, U2AF2, UBE2Z, UNC93B1, UPF1, USP12, VASP, WDR1, WDR81, XAB2, ZC3H12A, ZDHHC5, ZNF865
